MP_KIDNEY_MEDULLA_ATROPHY
Mus musculus, MSigDB 2026.2.Mm, Mammalian Phenotype Ontology

acquired diminution of the size of the inner portion of the kidney consisting of the renal pyramids, associated with wasting as from death and reabsorption of cells, diminished cellular proliferation, decreased cellular volume, pressure, ischemia, malnutrition, reduced function or malfunction, or hormonal changes

Exact source: MP:0011422

Members (10):
- Ace (angiotensin I converting enzyme)
- Adamts1 (ADAM metallopeptidase with thrombospondin type 1 motif 1)
- Agt (angiotensinogen)
- Aprt (adenine phosphoribosyl transferase)
- Aqp2 (aquaporin 2)
- Glis2 (GLIS family zinc finger 2)
- Ren1 (renin 1 structural)
- Slc3a1 (solute carrier family 3, member 1)
- Slc4a1 (solute carrier family 4 (anion exchanger), member 1)
- Vamp8 (vesicle-associated membrane protein 8)
